RNA polymerase II CTD heptapeptide repeat S5 kinase activity
Candida parapsilosis CDC317, Gene Ontology annotations

Catalysis of the reaction: ATP + RNA polymerase II large subunit CTD heptapeptide repeat (consensus YSPTSPS) = ADP + H+ + RNA polymerase II large subunit phosphoserine (position 5).

Identifier: GO:0140836
Synonyms: RNA polymerase II C-terminal domain S5 kinase activity
Parent terms: is a RNA polymerase II CTD heptapeptide repeat kinase activity
Aspect: molecular function
Evidence codes: IEA electronic annotation

Genes annotated directly (1):
- CPAR2_207040 (TFIIH complex serine/threonine-protein kinase subunit): enables, IEA
